Set: ADH6
Species: Homo sapiens
Database: Harmonizome dataset Pathway Commons Protein-Protein Interactions
Description: alcohol dehydrogenase 6 (class V). This gene encodes class V alcohol dehydrogenase, which is a member of the alcohol dehydrogenase family. Members of this family metabolize a wide variety of substrates, including ethanol, retinol, other aliphatic alcohols, hydroxysteroids, and lipid peroxidation products. This gene is expressed in the stomach as well as in the liver, and it contains a glucocorticoid response element upstream of its 5' UTR, which is a steroid hormone receptor binding site. Alternatively spliced transcript variants encoding different isoforms have been found for this gene. [provided by RefSeq, Jul 2008] (NCBI Entrez Gene Database, 130)
Link: http://www.ncbi.nlm.nih.gov/gene/130
Set type: interacting protein
Association: protein-protein associations from low-throughput or high-throughput protein-protein interaction data
Measurement: association by data aggregation

Genes (10):
- ANKRD17 (ankyrin repeat domain 17)
- ARRB1 (arrestin beta 1)
- HNF1A (HNF1 homeobox A)
- HNF4A (hepatocyte nuclear factor 4 alpha)
- KRAS (KRas proto-oncogene, GTPase)
- RASSF5 (Ras association domain family member 5)
- RPAIN (RPA interacting protein)
- RPS29 (ribosomal protein S29)
- RSL1D1 (ribosomal L1 domain containing 1)
- TNIP1 (TNFAIP3 interacting protein 1)
